Organism: Homo sapiens
Source: KEA3, mentha library
Content: binding partners from mentha

Interacting proteins (11):
- MYLK (myosin light chain kinase)
- NEDD4 (NEDD4 E3 ubiquitin protein ligase)
- CDKL5 (cyclin dependent kinase like 5)
- PDE9A (phosphodiesterase 9A)
- HSP90AA1 (heat shock protein 90 alpha family class A member 1)
- WDR77 (WD repeat domain 77)
- UNC119 (unc-119 lipid binding chaperone)
- NPHP3 (nephrocystin 3)
- HSP90AB1 (heat shock protein 90 alpha family class B member 1)
- PKM (pyruvate kinase M1/2)
- FBXO25 (F-box protein 25)

Kinase: PRKG2 (protein kinase cGMP-dependent 2)
